Organism: Homo sapiens
Source: Enrichr library Elsevier Pathway Collection
Set type: genes taking part in a curated pathway
Resource: http://www.transgene.ru/disease-pathways/

Genes (13):
DRD1, GLS, GNAS, RIMS1, SLC17A6, SLC17A7, SLC17A8, SLC38A1, SNAP25, SNAPIN, STX1A, STX3, SYT1

Gene list: Dopamine Mediated Glutamate Release/Uptake Circle in Neuron in Migraine
